# digenic dyskeratosis congenita

Organism: Homo sapiens
Source: Alliance of Genome Resources disease annotations
Evidence codes: IAGP association of genotype and phenotype

A dyskeratosis congenita characterized by combination of mucocutaneous features including abnormal skin pigmentation, nail dystrophy, thin hair, and oral leukoplakia that has material basis in heterozygous mutation in the TYMS gene combined with a specific haplotype in the ENOSF1 gene, both of which reside on chromosome 18p11.

Associated genes (1):
- TYMS (thymidylate synthetase): implicated, IAGP

Identifier: DOID:0060984
Synonyms: DKCD; dyskeratosis congenita, digenic; TYMS-RELATED DISORDER
Parent terms: is a dyskeratosis congenita
